Organism: Drosophila melanogaster
Source: Gene Ontology annotations
Aspect: biological process
Evidence codes: IMP mutant phenotype

Genes annotated directly (1):
- lncRNA:Hsromega (Heat shock RNA omega): involved in, IMP PMID:21399957

Further genes annotated to more specific terms (155):
SkpA, Ndfip, Diap1, wds, ari-1, PQBP1, HemK2, Tnks, spoon, sgg, Lon, CG4497, RpL5, Rac1, Ufd4, 7B2, Rnf146, larp, Fbl6, Apc2, fu, abo, CG8405, Dp1, gus,
Diap2, Fmr1, bru1, fzr, CG31855, scny, rpr, Axn, pigeon, ctrip, mTor, CkIalpha, Oamb, CG31244, Socs36E, CG13887, Usp2, Cdc42, bora, RanBPM, Sou, EloB, Pomp, La, aub,
krz, Rabex-5, CG9951, Cul1, phyl, Ntl, CG1724, vas, pths, CG13605, Hrb27C, Pka-C1, orb2, Ufd1, Fsn, CNBP, CSN5, POSH, muskelin, pll, tyf, RabX1, CG4911, Rho1, CG4957,
Rheb, Hrb98DE, fry, Polr3A, PI31, UbcE2H, Cul4, rdx, SCCRO3, Schip1, Tcs3, fzy, SCCRO, CG5726, fzr2, poe, FipoQ, Dlish, ex, JMJD4, Cka, Rack1, vih, pic, Fbw5,
mxt, png, CG4612, bsf, sina, Paip1, waw, sip3, Pi3K92E, trbl, CG13458, Mkrn1, eEF5, cort, slmb, SCCRO4, pen-2, dco, Ubc6, bol, Upf3, bam, CG9962, FANCI, Usp5,
CG7857, TER94, CG2577, SAK, ebi, CG13124, eIF4A, pum, EloC, lark, dod, hoip, Larp4B, RNaseZ, sordd1, eIF4E3, Top3beta, Roc1a, Cul2, CG7849, senju, Kcmf1, CG11679, Vhl, pAbp,
Dph5, STUB1, orb, Xbp1, CG12147

GO term: positive regulation of protein metabolic process
Any process that activates or increases the frequency, rate or extent of the chemical reactions and pathways involving a protein.
Identifier: GO:0051247
Synonyms: positive regulation of cellular protein metabolic process; positive regulation of cellular protein metabolism; positive regulation of protein metabolism; up regulation of cellular protein metabolic process; up regulation of protein metabolic process; up-regulation of cellular protein metabolic process
Parent terms: is a positive regulation of macromolecule metabolic process; is a regulation of protein metabolic process
Regulates: positively regulates protein metabolic process
Child terms with annotated genes: positive regulation of protein modification process (26); positive regulation of translation (51); positive regulation of protein catabolic process (75); positive regulation of proteolysis (5); positive regulation of amyloid precursor protein catabolic process (1); positive regulation of glycoprotein metabolic process (1); positive regulation of protein maturation (1)
